# LS-123

Organism: Homo sapiens
Source: Harmonizome dataset COSMIC Cell Line Gene Mutation Profiles
Set type: cell line
Association: gene-cell line associations by mutation of gene in cell line
Measurement: gene mutation by data aggregation

Genes (394):
TMPRSS15, GPR160, EPB41L1, PCDHB14, HBS1L, ZNF264, UBR4, PZP, MKX, HAUS5, DSCAM, COASY, POLB, PHC1, SCARB1, ASIC3, SCN10A, PLXNA2, SLC37A1, ZPLD1, CENPW, DENND4C, ACE2, GTF2E2, SACK1A,
ADNP2, TLN2, TMEM178A, FCGBP, DENND1C, AGBL2, RNF113A, HYDIN, GDF15, SLC6A19, MCM7, POF1B, PNKP, PCDHA2, POTEF, RPUSD4, NCKIPSD, PLA2G2C, RAB11FIP1, TNC, PSMD4, PRR23A, CPNE3, ANKRD20A1, USP16,
SLC16A7, CLCNKA, ATP7A, MUC5AC, PSG2, FGB, XIRP2, CCDC91, NCAM2, KIAA1549, ZNF665, EML4, SLC15A5, RHEBL1, GPS1, QRICH2, GRSF1, CNTN3, IRF4, VAMP5, ZFYVE26, BICC1, PRKCQ, ZNF41, STAG1,
RGS7, TP53, DUOX1, KRT32, CCL14, TRPM7, PPP1R15B, VARS2, FRMPD3, SEMA5B, HECW1, DEPDC5, TRRAP, DMKN, SLC40A1, NAV3, SRRM3, KCNV2, AGO2, EPHX2, FAM199X, MKLN1, PLEKHG2, NPDC1, TACC2,
NELFA, CNTFR, FHIP2A, GALNT17, ZMYM3, OR5H14, PRPF39, OR8H1, ZIM2, ATAT1, LPA, ADGRG2, BEST3, SACS, COP1, RSPO3, KRAS, PCDHA11, PLEKHH2, PPP4R3B, MRAS, TLN1, PLAAT4, PPP1R10, CD93,
RFC4, SP3, GSTCD, NUP43, PSMB5, HNRNPA1, DOLPP1, HTR3D, C2CD5, EZH1, GPR37, GLI2, GAB3, CPQ, SLC29A3, ZSCAN5C, MEAK7, OR2G2, EFHC2, LILRA6, ZNF587, ZNF862, NBEAL2, DEUP1, SERPINB10,
FLRT2, PLXNA1, ZNF780B, RESP18, RYR2, SELENOV, ROBO2, HRNR, CFAP44, SMPD1, PIGB, SLC12A5, ITPR1, TP53BP1, ERAP1, LIMD1, LTBP2, ZFP69B, ZNF585B, GDPD4, HTR2C, CILP, THRAP3, HSH2D, MAPKBP1,
TENM1, SAA4, JAKMIP2, ENTPD3, BAZ2A, KCTD19, PPP1R7, ATF6B, LDHAL6B, NDST3, SMYD3, MGAM, CYB5R4, DHX40, CHRM5, CPA3, GALNT14, ALS2, LUZP2, E2F5, DAGLA, OR5H2, GNB5, TRO, APC,
OTOG, SLC52A3, PDXDC1, PRSS21, SLC6A2, HERC5, PALM2AKAP2, GLRB, FOXJ2, OR52B6, SNX6, DGKZ, SAE1, CASS4, GALNS, KCNA1, FOLR2, CFAP70, CACNA1E, IGSF22, BRIP1, MYBBP1A, DDX19B, ACAN, TAS2R8,
BARHL1, ITGAL, STARD9, MPZL3, ENO2, CCT6B, LBR, THAP5, DNAH8, RXFP3, SMAD4, EIF4G3, CCSER1, ALDH1A2, PRKCG, SLC1A6, AMOTL2, CX3CL1, EPHB2, CR1, MUC5B, FUCA2, SYNE1, MYPN, FLG,
SLC22A4, RHAG, USH2A, ARID5B, KDELR2, FBXW4, ACY1, LTF, NLRP12, ACVR2A, PSEN2, BTBD7, NLGN4X, EBF3, SEC24B, PANX3, ACADVL, PRSS38, PDE4DIP, SOX6, GBP2, IMPDH2, SEL1L, CTNND1, MICAL1,
PIK3AP1, DNAH1, ADAMTS16, SGCG, SV2C, PARP10, INHBC, ESX1, FGA, SLC35F1, THSD7A, CSAG4, KRTAP9-9, FOXD4L1, KRT37, SLC35G5, PIKFYVE, POLA1, AKAP9, TNF, SNCB, ADAMTS20, MYO16, CRY1, OBI1,
OR2L1P, ACVRL1, MED12, GRIK3, DPF3, F9, SVEP1, ATP11A, BCORL1, TUBGCP6, PRPF8, TNS1, HCST, ZNF676, UNC45B, TULP1, GSTA4, CCDC141, TTC19, SDK1, CELSR1, ZNHIT2, BAZ2B, AP1G2, ABCA12,
CDH13, SCN7A, ITPR2, YTHDF3, ANKRD28, COL18A1, PKN2, FAM81A, ELMO1, PEG3, TRPM3, DCLK1, IQGAP1, IQSEC3, PHACTR2, HIP1R, MAT2B, ANP32A, PLCL2, KRT33A, H2AC12, STOX1, MEGF8, MIPEP, POSTN,
TMEM132B, ADAMTSL1, PCDH9, PCDHB8, RXFP1, COPG1, NEFM, SALL1, NBPF10, UBE2S, ATRX, BLTP1, FMN2, ABHD14A, FRRS1, KIF13B, ITGAM, AHNAK, ZNF772, SIGLEC8, CLSPN, INF2, IGDCC4, NOMO1, ENTPD6,
SLC44A1, DEFB119, TCP11, RFX7, CACNA1C, PCDHA6, CNTN6, HSF1, TSGA10, SLITRK5, PYGM, ZNF654, SNX13, RIMS2, RABGGTA, PDLIM4, DOCK3, AKAP12, IQGAP2
